# Ovarian_Wamunyokoli06_10genes_MucinousLMPvsCystadenoma

Organism: Homo sapiens
Source: GeneSigDB
Tissue: Ovarian
Study organism: Human
Platform: affy_U133Plus2
Source paper: PMID 16467078, Table2b1

Table 2B. Mucinous LMP vs cystadenoma. Differentially expressed genes (P < 0.001) unique to mucinous tumors versus serous specimens that are secreted or membrane bound (A)  genes up-regulated in mucinous LMP tumors versus OSE and cystadenomas (B)  and genes up-regulated in mucinous adenocarcinomas versus OSE and cystadenomas (C)

Genes (10):
- TSPAN8 (tetraspanin 8)
- ERBB3 (erb-b2 receptor tyrosine kinase 3)
- EPCAM (epithelial cell adhesion molecule)
- NET1 (neuroepithelial cell transforming 1)
- NOP53 (NOP53 ribosome biogenesis factor)
- CTNNA1 (catenin alpha 1)
- TPT1 (tumor protein, translationally-controlled 1)
- ANXA2 (annexin A2)
- GOLM2 (golgi membrane protein 2)
- CCAR1 (cell division cycle and apoptosis regulator 1)
